# ILORASERTIB

Organism: Homo sapiens
Source: Harmonizome dataset DGIdb Drug Targets 2026
Set type: drug
Association: protein-drug associations by data aggregation and curation
Measurement: association by data aggregation

Genes (105):
- CAMK1 (calcium/calmodulin dependent protein kinase I)
- SRMS (src-related kinase lacking C-terminal regulatory tyrosine and N-terminal myristylation sites)
- AURKC (aurora kinase C)
- MATK (megakaryocyte-associated tyrosine kinase)
- CAMK1D (calcium/calmodulin dependent protein kinase ID)
- RPS6KA5 (ribosomal protein S6 kinase A5)
- NEK4 (NIMA related kinase 4)
- PRKCI (protein kinase C iota)
- FGR (FGR proto-oncogene, Src family tyrosine kinase)
- CSNK1G1 (casein kinase 1 gamma 1)
- CSNK1G2 (casein kinase 1 gamma 2)
- FRK (fyn related Src family tyrosine kinase)
- HIPK4 (homeodomain interacting protein kinase 4)
- SGK2 (serum/glucocorticoid regulated kinase 2)
- CAMK2D (calcium/calmodulin dependent protein kinase II delta)
- FER (FER tyrosine kinase)
- NEK2 (NIMA related kinase 2)
- HIPK2 (homeodomain interacting protein kinase 2)
- IKBKE (inhibitor of nuclear factor kappa B kinase subunit epsilon)
- MARK2 (microtubule affinity regulating kinase 2)
- MELK (maternal embryonic leucine zipper kinase)
- BRSK1 (BR serine/threonine kinase 1)
- PAK1 (p21 (RAC1) activated kinase 1)
- FYN (FYN proto-oncogene, Src family tyrosine kinase)
- TNK2 (tyrosine kinase non receptor 2)
- CAMK2B (calcium/calmodulin dependent protein kinase II beta)
- CAMK2G (calcium/calmodulin dependent protein kinase II gamma)
- STK17A (serine/threonine kinase 17a)
- AURKA (aurora kinase A)
- MKNK2 (MAPK interacting serine/threonine kinase 2)
- AURKB (aurora kinase B)
- PKN2 (protein kinase N2)
- HCK (HCK proto-oncogene, Src family tyrosine kinase)
- BLK (BLK proto-oncogene, Src family tyrosine kinase)
- PTK2B (protein tyrosine kinase 2 beta)
- LYN (LYN proto-oncogene, Src family tyrosine kinase)
- MARK3 (microtubule affinity regulating kinase 3)
- EPHA2 (EPH receptor A2)
- IRAK1 (interleukin 1 receptor associated kinase 1)
- CSNK1D (casein kinase 1 delta)
- MAP3K20 (mitogen-activated protein kinase kinase kinase 20)
- MAPK13 (mitogen-activated protein kinase 13)
- TYRO3 (TYRO3 protein tyrosine kinase)
- MAP4K2 (mitogen-activated protein kinase kinase kinase kinase 2)
- PDPK1 (3-phosphoinositide dependent protein kinase 1)
- PDGFRA (platelet derived growth factor receptor alpha)
- STK3 (serine/threonine kinase 3)
- ITK (IL2 inducible T cell kinase)
- CDKN2A (cyclin dependent kinase inhibitor 2A)
- LTK (leukocyte receptor tyrosine kinase)
- MINK1 (misshapen like kinase 1)
- MST1R (macrophage stimulating 1 receptor)
- LIMK1 (LIM domain kinase 1)
- SLK (STE20 like kinase)
- CDK8 (cyclin dependent kinase 8)
- PRKAA1 (protein kinase AMP-activated catalytic subunit alpha 1)
- TAOK1 (TAO kinase 1)
- PRKD2 (protein kinase D2)
- PLK4 (polo like kinase 4)
- FLT4 (fms related receptor tyrosine kinase 4)
- FLT1 (fms related receptor tyrosine kinase 1)
- ACVR1 (activin A receptor type 1)
- PTK2 (protein tyrosine kinase 2)
- SRC (SRC proto-oncogene, non-receptor tyrosine kinase)
- RPS6KA3 (ribosomal protein S6 kinase A3)
- PDGFRB (platelet derived growth factor receptor beta)
- LCK (LCK proto-oncogene, Src family tyrosine kinase)
- IRAK4 (interleukin 1 receptor associated kinase 4)
- PRKD3 (protein kinase D3)
- MAP4K4 (mitogen-activated protein kinase kinase kinase kinase 4)
- PRKCD (protein kinase C delta)
- CHEK2 (checkpoint kinase 2)
- RPS6KB1 (ribosomal protein S6 kinase B1)
- CSF1R (colony stimulating factor 1 receptor)
- ROCK1 (Rho associated coiled-coil containing protein kinase 1)
- LRRK2 (leucine rich repeat kinase 2)
- MAP2K2 (mitogen-activated protein kinase kinase 2)
- AXL (AXL receptor tyrosine kinase)
- ROS1 (ROS proto-oncogene 1, receptor tyrosine kinase)
- SYK (spleen associated tyrosine kinase)
- CLK4 (CDC like kinase 4)
- ROCK2 (Rho associated coiled-coil containing protein kinase 2)
- NTRK3 (neurotrophic receptor tyrosine kinase 3)
- ERBB4 (erb-b2 receptor tyrosine kinase 4)
- NTRK2 (neurotrophic receptor tyrosine kinase 2)
- INSR (insulin receptor)
- KIT (KIT proto-oncogene, receptor tyrosine kinase)
- KDR (kinase insert domain receptor)
- IGF1R (insulin like growth factor 1 receptor)
- TYK2 (tyrosine kinase 2)
- MAP2K1 (mitogen-activated protein kinase kinase 1)
- BTK (Bruton tyrosine kinase)
- NTRK1 (neurotrophic receptor tyrosine kinase 1)
- ABL1 (ABL proto-oncogene 1, non-receptor tyrosine kinase)
- RET (ret proto-oncogene)
- MAPK14 (mitogen-activated protein kinase 14)
- FLT3 (fms related receptor tyrosine kinase 3)
- FGFR3 (fibroblast growth factor receptor 3)
- MET (MET proto-oncogene, receptor tyrosine kinase)
- ALK (ALK receptor tyrosine kinase)
- FGFR1 (fibroblast growth factor receptor 1)
- JAK2 (Janus kinase 2)
- ERBB2 (erb-b2 receptor tyrosine kinase 2)
- YES1 (YES proto-oncogene 1, Src family tyrosine kinase)
- EGFR (epidermal growth factor receptor)

Link: https://dgidb.org/results?searchType=drug&searchTerms=ILORASERTIB
